microRNA set: EXPH5
Species: Homo sapiens
Database: miEAA, NPInter mature

microRNAs (1):
- hsa-miR-877-3p
